Organism: Gallus gallus
Source: Gene Ontology annotations
Aspect: biological process
Evidence codes: IBA biological aspect of ancestor; IEA electronic annotation; ISS sequence or structural similarity

Genes annotated directly (6):
- MTMR9LP (myotubularin related protein 9 like pseudogene): involved in, IBA
- MTMR4 (myotubularin related protein 4): involved in, IBA; IEA
- MTMR6 (myotubularin related protein 6): involved in, IBA; IEA
- MTMR8 (myotubularin related protein 8): involved in, IBA
- MTMR2 (myotubularin related protein 2): involved in, IBA; IEA; ISS
- INPP5F (inositol polyphosphate-5-phosphatase F): involved in, IBA; IEA

Genes annotated directly: involved in, IEA; IBA (4):
FIG4, INPP5E, MTMR1, PIP4P1

Genes annotated directly: involved in, IEA (19):
- BPNT1 (3'(2'), 5'-bisphosphate nucleotidase 1)
- IMPA1 (inositol monophosphatase 1)
- IMPA2 (inositol monophosphatase 2)
- IMPAD1 (inositol monophosphatase domain containing 1)
- INPP1 (inositol polyphosphate-1-phosphatase)
- INPP5A (inositol polyphosphate-5-phosphatase A)
- INPP5B (inositol polyphosphate-5-phosphatase B)
- INPP5D (inositol polyphosphate-5-phosphatase D)
- INPP5J (inositol polyphosphate-5-phosphatase J)
- INPP5K (inositol polyphosphate-5-phosphatase K)
- INPPL1A (inositol polyphosphate phosphatase like 1A)
- INPPL1B (inositol polyphosphate phosphatase like 1B)
- MTMR3 (myotubularin related protein 3)
- MTMR7 (myotubularin related protein 7)
- OCRL (OCRL, inositol polyphosphate-5-phosphatase)
- PTEN (phosphatase and tensin homolog)
- SYNJ1 (synaptojanin 1)
- SYNJ2 (synaptojanin 2)
- TMEM55A (transmembrane protein 55A)

GO term: phosphatidylinositol dephosphorylation
The process of removing one or more phosphate groups from a phosphatidylinositol.
Identifier: GO:0046856
Synonyms: phosphoinositide dephosphorylation
Parent terms: is a phosphatidylinositol metabolic process; is a phospholipid dephosphorylation
